Gene set: PMC10203545-Table 4.xlsx-LM7 underrepresented-DMRTA1 DMRTA1
Species: Homo sapiens
Database: Enrichr library Rummagene transcription factors
Study: PMC10203545
Set type: gene sets mined from supplementary tables of open-access papers
Resource: https://rummagene.com/

Genes (731):
CDKN2A, MINDY2, PHACTR2, CDC27, CXXC5, AKAP8, SEPTIN9, USP8, SIX5, RPS6, NFIX, RPS27L, LARP1, GNE, EGLN1, RANGAP1, GRHPR, TANK, EPS8, NPEPPS, ASAP1, EMP3, SPARC, PSME3IP1, ADM,
FBN1, VCPIP1, GPAA1, HSP90B2P, QSOX1, UQCR10, ADAMTS1, GSK3A, PTDSS1, B4GALT7, MYO10, TEFM, BLTP3A, FLYWCH2, ARFRP1, PPP5C, TEX264, WDR73, ASB7, TMEM14B, DENND6B, EDN1, H3C15, MAU2, DNM1L,
GNAI3, HEBP2, GLUL, DCTN6, PVR, DDOST, LSM4, MAP2K1, ZC3H10, DYNLL1, SH3RF2, AMZ2, DHFR2, MAGI2, METRNL, MRPL14, PHB2, MRTFA, TUFM, SEC22B, PSMD8, NDUFA13, TNS2, RALGPS2, ATP5F1B,
JMJD4, DRC9, ZNF710, TMEM14EP, TLE3, RPS12, PSMC3IP, DTWD1, FHIP2A, TAF5L, TCAF2, MT1X, RBM4, RIOK2, ZNF496, DRG1, SLC43A3, H3C13, BICC1, MRPS30, CERT1, ACP2, SNRPC, IER2, JUNB,
PTPN1, TCHP, ARHGEF2, STAT1, DDX49, CALM3, PKD2L2, MELK, UTP23, ZMIZ1, GFUS, EFNA5, NRN1, BCL3, NUP93, OSER1, WDR5B, RRAS2, ESD, CCDC80, MCM3, CRIM1, SNAP47, NDST1, KCNMA1,
NME2, EIF4A2, UBALD1, STAU1, DLGAP4, TBL3, NDUFA7, GRAMD1A, TSSK6, UBE2G2, ADAMTS5, RTEL1, RAVER1, ILK, SENP5, ZNF598, SQLE, RAD52, RAB8A, ZSWIM4, SPATA9, PUF60, SCD, TMEM107, EEF1AKMT4,
TRPS1, SOCS6, XAB2, RPL26, SHARPIN, GPATCH1, CLK4, AGPAT5, MT2A, CCNH, H3C2, COL6A2, H2AC7, ANXA11, ZNF692, IFITM3, PPFIBP1, ADPRM, RGMB, MPZL1, PKM, DCTN5, TMEM14DP, CDIPT, RPS2,
LSM5, ATP2B4, OBSL1, PARP10, ZNF629, NME1-NME2, AEBP2, HSP90B1, STING1, TRPM7, EXOSC4, ANKS1A, HOXC10, PHLDA3, SLC35E1, NCEH1, TM2D2, ZIC1, DCP2, DSN1, RNF14, SMAP2, EFR3A, TBC1D9B, MTDH,
ST3GAL3, SRGAP1, DSCC1, DUSP5, GLIS2, GPATCH8, NSUN3, SSBP4, SMAD5, RFC4, IMP3, MEF2C, ACTA2, NCOA5, PCMTD2, ADPGK, AP1M1, MAP2K7, MXRA8, PPID, SHMT2, YTHDF1, MPG, CRTC2, HINT2,
CLCC1, CD63, CCDC107, CWC27, RBL1, KATNB1, PLEKHO2, SCAND1, TFG, RPS25, CYRIB, CASP4, RNPEP, LY6K, ZBTB43, ST3GAL1, DENND2B, TIGD5, AGO2, FER, ACAP2, HERC4, GATD1, ETFA, DGCR6,
COPG1, LASP1, LPIN1, VEGFC, DLAT, ABCF3, NHERF1, CYC1, MRPS23, PYCR3, KIAA0930, PGLS, FAR2, SLC25A24, CCT6B, ZNFX1, GALNT2, ATP5F1C, NCBP2AS2, IK, H2BC13, GLO1, MACROH2A1, TRAP1, GADD45GIP1,
ZNF48, GALK2, EXT1, DECR2, SREK1IP1, TPM2, TOMM70, TOLLIP, MGST1, RRP8, SPATA24, SLC3A2, G6PC3, TMBIM1, MRPL34, ERCC6, KDSR, RASA1, NDRG1, PKD1, RUSC2, LPAR1, UBXN8, STRIP1, MRPL4,
PRRC1, TNPO2, PCM1, UCP2, TNFRSF10D, UBE2C, MTAP, METTL26, MGLL, NLRC5, GLIPR1, KIF22, TUBB6, IRX5, DPY19L4, DPYSL2, FOCAD, RPL37A, CEP120, HRCT1, CLTA, DCUN1D4, CHIC2, LNP1, WDR26,
DDX27, ETV1, FAS, DRAM2, SLC35B2, PEX12, NMT1, IRX3, PKIG, CNST, GSTO1, MARVELD1, ATP13A1, TNFRSF10A, SLX1B, GPSM1, USP16, TMEM14C, TPM1, PGGT1B, STX4, ZMAT5, OGFOD1, RCBTB2, NCBP2L,
ARID5B, TRAM1, DNM2, TPM4, LINS1, MRPS34, ORC4, MAP3K7CL, MBD5, RHOBTB3, HOXB7, PALB2, AATF, TFB2M, TCAF2C, CHID1, CD59, ZHX2, LZTR1, TMED4, SAYSD1, CCT3, DBNL, STK17B, PRR7,
SLC11A2, ZFHX4, MOB4, LYRM1, DVL3, ZNF623, CAPNS1, GDAP2, DCAKD, SLC9A8, NME2P1, NSD1, DMPK, CEPT1, TSPAN4, TLCD1, RPS23, BOLA2B, ACACA, SUPT5H, NME1, ASAH1, LTBR, HSP90AB1, BNC2,
ENY2, RPS24, LAMTOR5, NDUFS2, POLK, HARS1, GLIPR1L2, NDUFA2, CFAP119, CPED1, ITGA3, PEDS1-UBE2V1, CREB3, KANK1, PSIP1, ZNF574, COMMD10, GANAB, AHCYL1, RNPEPL1, ATP5MC2, RNF145, PDSS1, SLC25A46, PAQR8,
PRR14L, CALR, ADSL, MAP3K14, NCBP2, CD82, RPS21, KIFC3, NAA60, TACC1, RRAGA, PLEC, RAB24, PRELID1, DROSHA, DIPK2A, MYOF, SMARCD2, PHPT1, CAT, SOCS2, PSMA5, ANGPTL2, NR1H3, PDLIM4,
TRIM23, URB2, RPS28, TIMM44, NFKBIZ, ITPRID2, SEPTIN8, NUDT21, PLEKHH3, PPP1R9B, MMP2, RPL26L1, JRK, EEF1D, GOLGB1, TMEM64, RPL37AP8, BOLA2, HACL2, ECE2, MLX, SFXN1, SLC15A4, COPS2, MRPS35,
SERPINH1, DAB2, PA2G4, ALDH1B1, RNF40, IFIT1B, GNAT2, ANKRD33B, CDC42SE2, NUDCD1, CARHSP1, IGF2BP2, DELE1, DHFR, MAP10, AVPI1, CD46, CYP4V2, DNAJA2, SLX1A, NR2F2, TTI1, SAXO1, PDCD5, TGFB1I1,
H3C14, JADE2, MROH8, DPM1, AKAP8L, BCAT1, ARRDC3, MAF1, PGAM5, EFHC1, GPX1, NINJ2, TAF2, HNRNPM, ARL8A, HOXB6, FBXO38, HM13, UCKL1, SSR3, CDCA3, ACLY, IMPACT, HOXA3, TNFRSF10C,
FBXL12, SPAAR, CCNF, PRR14, ADSS2, ATP13A2, RPL37, HOXA10, METTL9, PARD3B, FBXO22, TMED7-TICAM2, ZEB1, WDR3, SLC1A5, AMPD2, FAM227B, ZNF689, SEC11A, ANXA6, UQCC6, CIAPIN1, PDE7A, PHLDA1, HARS2,
ZNF764, TIMMDC1, NSMAF, SLC25A3, COPE, GOSR2, CNOT1, DUS1L, CDR2, HERC1, PLSCR4, LIMA1, PCNP, SLC2A1, HOXB2, CHD9, B4GALT5, ZFAT, FIP1L1, ARFGEF1, GINS3, ADAM9, BORCS8-MEF2B, HSP90AB3P, WDR83OS,
TSACC, HERPUD1, EIF2B5, ERC1, USF3, ITPKB, HAUS6, NAGLU, UBE2Z, CASP5, RRP1, ARMC5, IFIT1, AP3S1, HK2, RRN3, BORCS8, SEC61A1, UHMK1, KIAA1614, ZNF830, SRA1, DPYSL3, DENND2A, PSCA,
ELL, ZBTB45, RPL35A, TSKU, RRN3P2, ANKRD52, NT5E, ANGEL2, CSNK1G3, RREB1, CDCA2, ZNF146, GTF2F2, ZFP36, YAP1, TXNDC15, ITGA5, CD47, RAI14, TMED7, ZNF607, IFIH1, TRAPPC4, TMEM63B, HEATR6,
CD44, TNRC6A, RPLP0P6, PET100, RELA, SCO1, NCK1, PTK2, AKIP1, NAF1, BLOC1S1, ASPH, USP46, SMAD3, VDAC3, RPN2, ABCB10, COQ9, ATP11B, TAF13, RGS3, DENND3, DGCR6L, MC1R, WDR83,
CAST, TBX15, RSPRY1, EIF4EBP1, TRIM13, ZGPAT, ZMYND8, TRIB2, TAF11, MRPL32, YAE1, NEDD1, RPLP0, RAB11FIP3, SRSF9, CLK3, ATP5MK, BFAR, CLPX, EMG1, TXNDC11, SERTAD3, RPS6KB2, ALG3, TLN1,
ETFDH, TSNAX, COA6, VASN, KDM8, RPL24, IFITM2, RMDN1, MEF2B, PITX1, ZNF580, TIMM50, ZCCHC2, PFKL, ZBTB47, CCDC134, TNFRSF10B, SRP14, EME2, HPS6, SUGP1, PLPP3, SEC62, YEATS2, TOMM20,
NDFIP1, IPO13, RAB22A, GCA, KDELR1, SH2B1, ARHGEF39, RNF38, WDFY2, PPP3CC, SPRYD3, YBX1, TPD52L2, SLC25A39, RPRD1B, B4GALT4, TRIM8, RFXANK, MVP, EIF3H, ARIH1, YARS2, KCTD13, CAVIN3, CNP,
EYA1, CDC37, PEDS1, ZC3H7B, RPL30, BICD1
